Organism: Homo sapiens
Source: miEAA, GO Annotations indirect mature

microRNAs (157):
hsa-miR-103b hsa-miR-1229-3p hsa-miR-1231 hsa-miR-124-3p hsa-miR-1251-3p hsa-miR-1277-5p hsa-miR-128-3p hsa-miR-129-1-3p hsa-miR-129-2-3p hsa-miR-1292-5p hsa-miR-139-5p hsa-miR-1468-5p hsa-miR-1470 hsa-miR-15a-5p hsa-miR-15b-5p hsa-miR-16-5p hsa-miR-187-5p hsa-miR-18a-3p hsa-miR-190a-3p hsa-miR-195-5p hsa-miR-196a-5p hsa-miR-196b-5p hsa-miR-19b-3p hsa-miR-204-3p hsa-miR-205-3p
hsa-miR-21-5p hsa-miR-2115-3p hsa-miR-212-5p hsa-miR-216a-3p hsa-miR-221-3p hsa-miR-222-3p hsa-miR-25-3p hsa-miR-26b-5p hsa-miR-27a-3p hsa-miR-27b-3p hsa-miR-3064-3p hsa-miR-30a-5p hsa-miR-30b-5p hsa-miR-30c-1-3p hsa-miR-30c-5p hsa-miR-30d-5p hsa-miR-30e-5p hsa-miR-3121-3p hsa-miR-3125 hsa-miR-3129-3p hsa-miR-3136-5p hsa-miR-3140-5p hsa-miR-3170 hsa-miR-3189-3p hsa-miR-3190-3p
hsa-miR-3197 hsa-miR-32-5p hsa-miR-320a-3p hsa-miR-320b hsa-miR-324-3p hsa-miR-330-3p hsa-miR-335-3p hsa-miR-3651 hsa-miR-365a-3p hsa-miR-3668 hsa-miR-3681-3p hsa-miR-3686 hsa-miR-3688-3p hsa-miR-3714 hsa-miR-374b-3p hsa-miR-374c-5p hsa-miR-3910 hsa-miR-3912-3p hsa-miR-3916 hsa-miR-3924 hsa-miR-410-3p hsa-miR-421 hsa-miR-423-3p hsa-miR-424-5p hsa-miR-4252
hsa-miR-4260 hsa-miR-4288 hsa-miR-4316 hsa-miR-4318 hsa-miR-4422 hsa-miR-4433b-3p hsa-miR-4439 hsa-miR-4469 hsa-miR-4471 hsa-miR-4491 hsa-miR-450a-2-3p hsa-miR-4524a-5p hsa-miR-4524b-5p hsa-miR-4645-3p hsa-miR-4646-5p hsa-miR-4652-3p hsa-miR-4657 hsa-miR-4667-3p hsa-miR-4687-5p hsa-miR-4694-3p hsa-miR-4722-3p hsa-miR-4742-5p hsa-miR-4743-3p hsa-miR-4769-3p hsa-miR-4778-3p
hsa-miR-4793-5p hsa-miR-484 hsa-miR-497-5p hsa-miR-500a-3p hsa-miR-5011-5p hsa-miR-502-5p hsa-miR-503-5p hsa-miR-506-3p hsa-miR-5093 hsa-miR-513c-5p hsa-miR-514a-3p hsa-miR-514b-3p hsa-miR-514b-5p hsa-miR-5196-3p hsa-miR-548an hsa-miR-548b-3p hsa-miR-548v hsa-miR-5572 hsa-miR-5580-3p hsa-miR-5583-5p hsa-miR-5680 hsa-miR-5683 hsa-miR-6077 hsa-miR-6083 hsa-miR-632
hsa-miR-646 hsa-miR-6514-5p hsa-miR-6516-3p hsa-miR-655-3p hsa-miR-656-3p hsa-miR-6715b-3p hsa-miR-6727-3p hsa-miR-6737-5p hsa-miR-6747-3p hsa-miR-6749-3p hsa-miR-6755-3p hsa-miR-6757-3p hsa-miR-6765-5p hsa-miR-6779-3p hsa-miR-6812-5p hsa-miR-6819-5p hsa-miR-6833-5p hsa-miR-6838-5p hsa-miR-6855-5p hsa-miR-6859-5p hsa-miR-6881-5p hsa-miR-6890-3p hsa-miR-7-1-3p hsa-miR-7-2-3p hsa-miR-7114-5p
hsa-miR-7852-3p hsa-miR-8059 hsa-miR-877-3p hsa-miR-888-3p hsa-miR-92a-3p hsa-miR-92b-3p hsa-miR-943

microRNA set: signal recognition particle binding (GO:0005047)
